Organism: Homo sapiens
Source: DisGeNET, all sources
Class: Disease or Syndrome

Score 0.3 or more (1):
- RFT1 (RFT1 glycolipid translocator homolog)

Score below 0.1, mostly text-mined (8):
PMM2, ESR1, IL6ST, GNE, SLC35A2, MOGS, LRPPRC, SLC39A8

Disease: Congenital Disorder Of Glycosylation, Type In
UMLS: C2677590
